Compound: PD233995
Species: Homo sapiens
Database: Probes & Drugs

Targets (9):
- TGR: biochemical pActivity 4.5
- MAPT (microtubule associated protein tau): biochemical pActivity 4.8
- RORC (RAR related orphan receptor C): biochemical pActivity 4.9
- MEN1 (menin 1): biochemical pActivity 4.4
- KMT2A (lysine methyltransferase 2A): biochemical pActivity 4.4
- LMNA (lamin A/C): biochemical pActivity 4.45
- FFP: biochemical pActivity 4.8
- NPC1 (NPC intracellular cholesterol transporter 1): biochemical pActivity 6.55
- RAB9A (RAB9A, member RAS oncogene family): biochemical pActivity 6.1
